Organism: Mus musculus
Source: miEAA, miRWalk GO mature

microRNAs (40):
mmu-let-7b-5p, mmu-miR-101a-3p, mmu-miR-106a-5p, mmu-miR-136-5p, mmu-miR-146a-5p, mmu-miR-149-5p, mmu-miR-15a-5p, mmu-miR-17-5p, mmu-miR-181a-5p, mmu-miR-190a-5p, mmu-miR-195a-5p, mmu-miR-199a-5p, mmu-miR-19b-3p, mmu-miR-20b-5p, mmu-miR-223-3p, mmu-miR-23a-3p, mmu-miR-24-3p, mmu-miR-25-3p, mmu-miR-26a-5p, mmu-miR-297a-5p, mmu-miR-298-5p, mmu-miR-301b-3p, mmu-miR-30e-5p, mmu-miR-324-3p, mmu-miR-340-5p,
mmu-miR-34a-5p, mmu-miR-34b-5p, mmu-miR-351-5p, mmu-miR-362-5p, mmu-miR-425-5p, mmu-miR-449a-5p, mmu-miR-451a, mmu-miR-466h-5p, mmu-miR-483-3p, mmu-miR-541-5p, mmu-miR-709, mmu-miR-7b-5p, mmu-miR-9-5p, mmu-miR-92a-3p, mmu-miR-93-5p

microRNA set: GO0016567 protein ubiquitination
